Regulator (lncRNA or gene): miR-148b-3p
Species: Homo sapiens
Database: LncTarD

Negatively regulated targets (1):
- HOTAIR (HOX transcript antisense RNA): Malignant glioma, sponge, cancer progression(+); PMID 27446363
